carboxylesterase activity
Bos taurus, Gene Ontology annotations

Catalysis of the reaction: a carboxylic ester + H2O = a carboxylate + an alcohol + H+.

Identifier: GO:0106435
Parent terms: is a carboxylic ester hydrolase activity
Aspect: molecular function
Evidence codes: IBA biological aspect of ancestor; IEA electronic annotation; ISS sequence or structural similarity

Genes annotated directly (3):
- ALDH2 (aldehyde dehydrogenase 2 family member): enables, ISS
- CES4A (carboxylesterase 4A): enables, IBA
- OVCA2 (OVCA2 serine hydrolase domain containing): enables, IEA; ISS

Genes annotated directly: enables, IEA; IBA (4):
CES3, LOC508916, CES2, CES5A

Genes annotated directly: enables, IEA (5):
ABHD2, ACHE, BREH1, CEL, CES1
